# glucan endo-1,3-beta-D-glucosidase activity

Organism: Aspergillus nidulans FGSC A4
Source: Gene Ontology annotations
Aspect: molecular function
Evidence codes: IBA biological aspect of ancestor; IDA direct assay; IEA electronic annotation

Catalysis of the hydrolysis of (1->3)-beta-D-glucosidic linkages in (1->3)-beta-D-glucans.

Genes annotated directly (3):
- ANIA_00472 (endo-1,3(4)-beta-glucanase engA): enables, IBA; IEA
- btgC: enables, IDA PMID:16844780; IBA; IEA
- eglC: enables, IBA; IEA

Genes annotated directly: enables, IBA (4):
btgE, bgt1, scw4, sun1

Identifier: GO:0042973
Parent terms: is a beta-glucosidase activity
